pyrimidine ribonucleoside monophosphate metabolic process
Rattus norvegicus, Gene Ontology annotations

The chemical reactions and pathways involving pyrimidine ribonucleoside monophosphate, a compound consisting of a pyrimidine base linked to a ribose sugar esterified with phosphate on the sugar.

Identifier: GO:0009173
Synonyms: pyrimidine ribonucleoside monophosphate metabolism
Parent terms: is a pyrimidine nucleoside monophosphate metabolic process
Child terms with annotated genes: pyrimidine ribonucleoside monophosphate biosynthetic process (11); pyrimidine ribonucleoside monophosphate catabolic process (9); CMP metabolic process (11); TMP metabolic process (3); UMP metabolic process (16)
Aspect: biological process
Evidence codes: IEA electronic annotation

Genes annotated directly (1):
- Cda (cytidine deaminase): involved in, IEA

Further genes annotated to more specific terms (16):
- Cad (carbamoyl-phosphate synthetase 2, aspartate transcarbamylase, and dihydroorotase)
- Dck (deoxycytidine kinase)
- Dhodh (dihydroorotate dehydrogenase)
- Dpyd (dihydropyrimidine dehydrogenase)
- Dpys (dihydropyrimidinase)
- Nt5c (5', 3'-nucleotidase, cytosolic)
- Nt5c3a (5'-nucleotidase, cytosolic IIIA)
- Nt5m (5',3'-nucleotidase, mitochondrial)
- Uck1 (uridine-cytidine kinase 1)
- Uck2 (uridine-cytidine kinase 2)
- Uckl1 (uridine-cytidine kinase 1-like 1)
- Umps (uridine monophosphate synthetase)
- Upb1 (beta-ureidopropionase 1)
- Upp1 (uridine phosphorylase 1)
- Upp2 (uridine phosphorylase 2)
- Uprt (uracil phosphoribosyltransferase homolog)
